# negative regulation of heart rate

Organism: Canis lupus familiaris
Source: Gene Ontology annotations
Aspect: biological process
Evidence codes: IBA biological aspect of ancestor; IEA electronic annotation

Any process that stops, prevents or reduces the frequency or rate of heart contraction.

Genes annotated directly (4):
- PLN (phospholamban): involved in, IBA; IEA
- FKBP1B (FKBP prolyl isomerase 1B): involved in, IEA
- SRI (sorcin): involved in, IEA
- RNLS (renalase, FAD dependent amine oxidase): involved in, IEA

Identifier: GO:0010459
Parent terms: is a regulation of heart rate; is a negative regulation of heart contraction
